GO term: EGAD pathway
Species: Schizosaccharomyces pombe
Database: Gene Ontology annotations
Description: The protein catabolic pathway which selectively extracts ER-resident membrane proteins exported to the Golgi and endosomes for degradation by cytosolic proteasomes. It begins with phosphorylation of the ER-resident membrane protein, which triggers export of the protein from the ER to the Golgi and endosomes, followed by polyubiquitination by the Dsc E3 ubiquitin ligase complex and extraction of the ubiquitinated target, and ends with proteasomal degradation.
Identifier: GO:0140624
Parent terms: is a proteasomal protein catabolic process
Aspect: biological process
Evidence codes: IBA biological aspect of ancestor

Genes annotated directly (1):
- dsc3 (protein dsc3): involved in, IBA
